microRNA set: negative regulation of monocyte chemotactic protein-1 production (GO:0071638)
Species: Homo sapiens
Database: miEAA, GO Annotations indirect mature

microRNAs (14):
hsa-miR-5100, hsa-miR-670-3p, hsa-miR-133a-3p, hsa-miR-92a-3p, hsa-miR-215-5p, hsa-miR-4330, hsa-miR-409-3p, hsa-miR-1288-5p, hsa-miR-513a-3p, hsa-miR-33a-3p, hsa-miR-133b, hsa-miR-192-5p, hsa-miR-4326, hsa-miR-26b-5p
